Organism: Mus musculus
Source: UniBind robust binding sites (part 5 of 5)
Method: ChIP-seq peaks with a well-placed motif match, within 1000 bases of a transcription start site; from most of the collection's experiments

Genes with a site, most supported first, continued:
Slc12a4, Dpep2, Slc7a6, Terf2, Mir7075, ENSMUSG00000102271, Ddx19a, Cfdp1, Adat1, Gm30052, Maf, Gm5357, Gan, Hsd17b2, Hsbp1, Cox4i1, Emc8, Gm27021, ENSMUSG00000097097, Map1lc3b, Gm27030, Gm45833, Slc7a5, ENSMUSG00000074052, Cyba,
Vps9d1, Zfp276, ENSMUSG00000088632, 4732419C18Rik, Gm45866, Gm45865, Nup133, Gm45890, Abcb10, Taf5l, Arv1, Ttc13, Tsnax, Gm16237, Gm26759, Pard3, Gm10715, Mmp7, Cep126, Deup1, Zfp266, Tyk2, Cdc37, Cdkn2d, Qtrt1,
Gm16853, Dnm2, Prkcsh, Odad3, Zfp653, Gm16845, Gm49318, Ecsit, Anln, Dpy19l1, Gm47772, Vps26b, Ncapd3, Gm47677, Snx19, ENSMUSG00000111109, Zbtb44, Gm18226, Gm31497, Cdon, Hyls1, Pate2, Msantd2, Ubash3b, Tlcd5,
Pou2f3, Oaf, Gm28215, Bcl9l, Phldb1, Tmem25, Gm48702, Cep164, Sik3, ENSMUSG00000110767, Cadm1, Nxpe2, Htr3a, Tmprss5, Gm32742, Arhgap20, Idh3a, Psma4, AY074887, Etfa, Scaper, Gm7435, Hmg20a, Peak1, Scamp2,
Edc3, Clk3, Arid3b, Arih1, Hexa, Parp6, Pkm, Myo9a, Senp8, Paqr5, Aagab, Iqch, Dennd4a, Igdcc4, ENSMUSG00000095738, Mtfmt, Gm22657, Ppib, Herc1, Tpm1, Mir7241, Ice2, Aqp9, Myzap, Tcf12,
Rab27a, Gm38215, Gm38083, Tinag, ENSMUSG00000098370, Gm38254, ENSMUSG00000099094, ENSMUSG00000111580, ENSMUSG00000087052, Eef1a1, Gm47430, Myo6, Phip, Gm2109, Ibtk, ENSMUSG00000094179, Snhg5, Minar1, Dipk2a, Pls1, Rnf7, Lrrc78, Gm47147, Faim, Pik3cb,
Mras, Ppp2r3a, ENSMUSG00000099491, Gm47427, Topbp1, Abhd14a, Parp3, Rrp9, Iqcf4, Rbm15b, Manf, ENSMUSG00000090207, Sema3b, ENSMUSG00000102324, Cdhr4, Amigo3, Dag1, Rhoa, Tcta, Impdh2, Uqcrc1, Map4, Gm42775, Elp6, Scap,
Nradd, Ccdc12, Gm42470, Mlh1, Epm2aip1, 4930545L08Rik, Gm52983, Cmtm6, Rbms3, Gm17396, Vill, Plcd1, Acvr2b, Eif1b, D830035M03Rik, Rpl14, 5830454E08Rik, Gm39460, Ctnnb1, Klhl40, Gm47108, Snrk, Gm47122, Mir8106, Abhd5,
Gm47128, Gm35549, Scp2-ps2, Limd1, ENSMUSG00000110834, Akap4, Usp27x, Gm14379, Gpkow, Wdr45, Gm45208, Mir1198, Pim2, Slc35a2, Hdac6, Gm6787, Wdr13, Ftsj1, Gm14493, 5730405O15Rik, Cask, Fundc1, Uxt, A230072C01Rik, Slc6a14,
Pgrmc1, Rpl7-ps9, Rpl39, Lamp2, Stag2, Ocrl, Rbmx2, Enox2, 4933416I08Rik, Rbmx, ENSMUSG00000081896, Vma21, Bcap31, Abcd1, Idh3g, Ssr4, Renbp, Hcfc1, Emd, Tafazzin, Dnase1l1, ENSMUSG00000048709, Vbp1, Gm26174, Pola1,
Pcyt1b, Arhgef9, Amer1, Las1l, Pdzd11, Kif4, Rps4x, Gm14860, Apool, Pcdh11x, Nap1l3, Cstf2, Tceal8, Rnf128, Rbm41, Ammecr1, Gnl3l, Kantr, Shroom2, Rps6ka3, ENSMUSG00000082500, Txlng, Ap1s2, Zrsr2, ENSMUSG00000087677,
ENSMUSG00000086008, ENSMUSG00000087340, Hccs, Gm15246, Gm42492, Adhfe1, Vxn, Cops5, Cspp1, Prex2, Slco5a1, Lactb2, Xkr9, Efhc1, Mir30a, Bag2, Bend6, Sema4c, Cnga3, ENSMUSG00000102650, Lyg1, Npas2, Il18r1, Slc9a2, Gm28151,
Myo1b, Nemp2, Osgepl1, Spats2l, Bzw1, Ino80d, Ino80dos, Gm11606, Cnot9, Dnpep, Gm15181, ENSMUSG00000099552, ENSMUSG00000065055, Rpl19-ps1, ENSMUSG00000098842, Gm38010, Gm37541, Ugt1a7c, Sh3bp4, C030007H22Rik, ENSMUSG00000101662, Col6a3, Gm19085, Otos, Crocc2,
Pask, Ppp1r7, Atg4b, Dsel, Ralb, Gm27184, Tmem185b, Epb41l5, Dbi, 3110009E18Rik, Gm37772, Cd55, ENSMUSG00000085526, Gm29427, Mapkapk2, Gm37954, Srgap2, Ctse, Gm15849, Tmcc2, ENSMUSG00000101102, Plekha6, Mir6903, Gm38140, Adipor1,
Kif21b, Gm15850, Zfp281, Platr23, Gm37101, Gm18553, B3galt2, Gm25663, Rnf2, Colgalt2, Lamc1, Rgsl1, Cep350, ENSMUSG00000102833, Fam20b, Cryzl2, Gm16548, Sft2d2, Mpzl1, Creg1, Tada1, Pbx1, ENSMUSG00000053925, Dusp12, Gm26620,
Fcrlb, ENSMUSG00000099119, Tomm40l, Fcer1g, Klhdc9, Vangl2, Pex19, Dcaf8, Tagln2, Opn3, Chml, Sdccag8, Cep170, Gm24405, H3f3a, H3f3aos, ENSMUSG00000054135, Cnih3, Vmn1r1, Gm37069, Disp1, Gm37339, Mtarc2, Eprs1, ENSMUSG00000097261,
Gm55759, Gm30932, H60c, Cnksr3, Gm26674, B230208H11Rik, Aig1, Heca, Reps1, Hebp2, Gm48189, ENSMUSG00000097086, Slc18b1, Vnn3, Enpp1, Akap7, Cenpw, Zup1, Ddo, Ccdc162, Gm26464, Bend3, Gm47927, ENSMUSG00000111377, Lin28b,
Gm47607, Asf1a, Oit3, Vsir, Gm47919, Dna2, Hnrnph3, Pbld2, Ado, ENSMUSG00000112793, Gm40685, ENSMUSG00000052426, ENSMUSG00000055872, ENSMUSG00000112789, Mif, Itgb2, Gm49325, ENSMUSG00000112662, Pwp2, Gm47992, Casp14, E130317F20Rik, ENSMUSG00000095615, Cbarp, Gamt,
Dazap1, Abhd17a, Gm29093, Ap3d1, Oaz1, Lmnb2, Mir5615-2, Mir5615-1, Nfic, Ncln, Tle6, Zfp938, Glt8d2, Slc41a2, Gm47962, Hsp90b1, ENSMUSG00000092686, Igf1, Nup37, Parpbp, Chpt1, Arl1, Gm4925, Gas2l3, Slc25a3,
Cdk17, Amdhd1, Ccdc38, Dusp6, ENSMUSG00000112544, Kitl, Cep290, Tmtc3, Rlig1, ENSMUSG00000104558, Ppp1r12a, Csrp2, Nap1l1, Gm10271, Gm5781, Lrrc10, Yeats4, Gm48772, Cand1, 9230105E05Rik, ENSMUSG00000112716, Gm48435, Rxylt1, Rdh16, Prim1,
Rbms2, Nabp2, Myl6b, Pa2g4, Erbb3, Suox, Rab5b, Pisd-ps1, 4921536K21Rik, Dusp18, Sec14l2, Ap1b1, Urgcp, Ube2d-ps, ENSMUSG00000086839, Purb, Gm11998, Otx1, Bcl11a, ENSMUSG00000086439, Ccdc88a, Cimip6, Chac2, Bod1, Snrnp25,
Stk10, Lcp2, Spdl1, ENSMUSG00000045877, Pwwp2a, Dppa1, Trim7, Gm16170, Irgm1, Gm12185, Tgtp1, Gm26542, ENSMUSG00000082545, N4bp3, D930048N14Rik, Ube2b, Gm12204, Skp1, Aff4, Shroom1, Gm74490, ENSMUSG00000049427, ENSMUSG00000081098, Slc22a21, Fnip1,
Sparc, Faxdc2, ENSMUSG00000087347, Guk1, 2310033P09Rik, ENSMUSG00000072898, ENSMUSG00000081262, Tom1l2, Drc3, ENSMUSG00000088956, Natd1, Usp22, B9d1, ENSMUSG00000060808, Ulk2, Snord49b, Snord49a, 2410006H16Rik, Fbxw10, Gm12294, Tmem220, Gas7, Usp43, Ntn1, Rnf222,
Aurkb, Gm22442, Kdm6b, Cd68, Plscr3, Dvl2, Slc16a13, Gm21988, Rnasek, Pelp1, Cxcl16, 4930544D05Rik, Nlrp1c-ps, Ube2g1, Tax1bp3, Emc6, Serpinf1, Rflnb, Nxn, ENSMUSG00000088913, Ssh2, Trp53i13, Fam222b, Gm11192, Adap2os,
Slfn8, Slfn4, Slfn3, ENSMUSG00000064856, Rpl9-ps1, Ggnbp2, Appbp2, Appbp2os, Ppm1d, Ints2, Med13, Tubd1, Rps6kb1, ENSMUSG00000098641, ENSMUSG00000104896, Dynll2, Vezf1, Ccdc182, Coil, Tmem100, Nme1, Nme1-nme2, Ube2z, Hoxb9, Hoxb5,
Hoxb4, ENSMUSG00000087117, Mllt6, Cisd3, Lasp1, Cacnb1, Gm11629, Rpl19, Gm22059, Med24, Nr1d1, Cdc6, Smarce1, A830036E02Rik, Krt33a, Gm20394, Brca1, Dusp3, Cfap97d1, Mpp2, Ubtf, Bloodlinc, Gpatch8, Ccdc43, Map3k14,
ENSMUSG00000078635, Mapt, Ftsj3, Psmc5, Cd79b, Ern1, Gm11706, Kpna2, 1810010H24Rik, Pitpnc1, ENSMUSG00000087393, Dnai2, Mif4gd, Itgb4, Galk1, H3f3b, Sphk1, Prcd, St6galnac2, ENSMUSG00000078586, Mfsd11, Srsf2, Tha1, Timp2, ENSMUSG00000085548,
Rptor, Reno1, Slc25a10, Ppp1r27, Alyref, Anapc11, Pcyt2, Ccdc57, Gm11792, Dnajc27, 7420701I03Rik, 9530020I12Rik, Nbas, Pdia6, Gm22748, Hpcal1, Rrm2, ENSMUSG00000113745, Rsad2, Trappc12, Dld, ENSMUSG00000113933, Lsmem1, Lrrn3, ENSMUSG00000064663,
ENSMUSG00000064489, Npas3, Sptssa, Cfl2, ENSMUSG00000113209, ENSMUSG00000113137, Ppp2r3c, Nkx2-1, Slc25a21, Prpf39, Nemf, L2hgdh, Dmac2l, Gm47290, Gm48866, Frmd6, 1700083H02Rik, Gm47556, D830013O20Rik, Hif1a, ENSMUSG00000087700, Gm48780, ENSMUSG00000097729, ENSMUSG00000044062, Plekhd1,
Sipa1l1, Gm29361, Acot2, Acot3, Gm40474, Entpd5, Bbof1, Gm17139, Ylpm1, Dlst, Tmed10, Gm47819, Batf, Gm48101, ENSMUSG00000088403, Gm18624, Gm18625, Galc, Gm47567, Ttc8, Gm47139, Gm47207, Ttc7b, Atxn3, Gm28577,
Serpina3g, Serpina3h, Serpina3i, Gsc, ENSMUSG00000114826, Gm47648, Mir3069, Gskip, Rcor1, Cdc42bpb, Gm40578, Mark3, 2810029C07Rik, Ckb, ENSMUSG00000113088, Cep170b, Dync2i1, ENSMUSG00000101814, Cdca7l, 2810429I04Rik, Klf6, Pfkp, Gm28155, Mtr, Ero1b,
Gm18878, Cdk13, Gm18131, Gm53020, H3c10, ENSMUSG00000105014, H2ac14-ps, ENSMUSG00000105238, H2bc14, H2ac15, H2bc15, ENSMUSG00000105580, Prss16, H4c8, Gm11335, H2bc6, ENSMUSG00000080741, Hfe, H3c3, H2bc3, H2ac5-ps, ENSMUSG00000106595, Gpld1, Uqcrfs1, Serpinb1b,
Cdyl, Fars2, Lyrm4, Gm47711, Gm47751, Gm49350, Gm49351, ENSMUSG00000114638, Gm47067, Gm17364, Nedd9, Gm26877, ENSMUSG00000100071, Dtnbp1, A330048O09Rik, ENSMUSG00000097375, Gm37238, Gm32834, Auh, Cltb, Tspan17, Grk6, Caml, B230219D22Rik, Smad5,
ENSMUSG00000098328, ENSMUSG00000098614, ENSMUSG00000098732, Hnrnpa0, 1700066J03Rik, Gm47942, ENSMUSG00000114490, Ctla2b, Gm49392, Gm3325, Gm47583, Ctsl, Cdk20, ENSMUSG00000113696, Uqcrb, Ramacl, Zfp712, ENSMUSG00000114516, Zfp738, Ice1, Slc12a7, Trip13, Brd9, Cep72, Gm8288,
Glrx, ENSMUSG00000081816, Lysmd3, ENSMUSG00000050334, Ssbp2, Lhfpl2, Gm32351, Gm50469, Gm48133, Enc1, Arhgef28, Gm24261, Trappc13, Trim23, Shld3, ENSMUSG00000114775, Gm47850, Ccno, Cspg4b, Pelo, Gm10734, Gm48265, Hmgcs1, Nim1k, ENSMUSG00000114369,
Gm2888, Gm2897, D830030K20Rik, Gm21103, Gm16741, Mir5124b, Gm48312, Kcnk5, ENSMUSG00000099966, Pofut4, Chchd1, ENSMUSG00000097577, Vcl, ENSMUSG00000114875, Gm53003, Rps24, Appl1, Gm48004, Gdf2, Zfp488, Gm30556, Ghitm, Ptger2, 4930447J18Rik, ENSMUSG00000021846,
Otx2, Gm8417, Gm49342, Pnp, Gm49038, Or6s1, Gm26328, Trav22, Traj32, Prmt5, 4931414P19Rik, ENSMUSG00000040840, Slc22a17, Psme1, Nynrin, Cma1, Mcpt2, Pspc1, Fgf9, Mtmr6, Ebpl, Gm37820, ENSMUSG00000093744, Gm20667, R3hcc1,
Chmp7, Egr3, Esd, Zc3h13, Gm48968, Dnajc15, Vwa8, Wbp4, Olfm4, Uchl3, ENSMUSG00000053821, ENSMUSG00000115762, Rbm26, Gm35909, Gm48972, ENSMUSG00000088802, Mir18, Mir17, Mir17hg, Gpc5, Ipo5, Gm22031, ENSMUSG00000077737, ENSMUSG00000095663, Prlr,
Rai14, 4930556M19Rik, Amacr, Sub1, 1810049J17Rik, Otulinl, Ropn1l, Gm49208, Atpsckmt, Sdc2, Osr2, Gm49262, ENSMUSG00000115537, Ncald, Cthrc1, 9330182O14Rik, Gm49453, Med30, Mal2, Mtbp, Mrpl13, Sntb1, Gm18094, Gm36677, Pvt1,
ENSMUSG00000098998, Gm20740, ENSMUSG00000115676, Tmem71, ENSMUSG00000095149, Gm24787, Adgrb1, ENSMUSG00000093340, Gm17189, Ly6i, ENSMUSG00000099034, Pycr3, Oplah, Lrrc24, Gm20688, Myh9, Gm22107, Foxred2, Ncf4, Kctd17, Rac2, Lgals1, H1f0, Gm49544, ENSMUSG00000092494,
Pla2g6, Maff, Gm23220, Enthd1, A430088P11Rik, Tef, Gm17597, Tob2, Gm49476, Pmm1, Cyp2d34, Gm49431, Gm29019, Cdpf1, Zbed4, Ncaph2, Lmf2, Shank3, Rabl2, Prickle1, Scaf11, ENSMUSG00000095638, Rpap3, Vdr, Kansl2,
Cacnb3, Wnt1, Tuba1b, ENSMUSG00000116223, Dnajc22, Fam186b, ENSMUSG00000077443, Atf1, Acvr1b, Npff, Gm25141, Hnrnpa1, Mir148b, Adcy9, Coro7, Gm15835, Mgrn1, Hapstr1, Gm1600, Rmi2, Snn, ENSMUSG00000076258, Gm6332, Cep20, Spidr,
Gm49644, Ypel1, Gm49684, Ess2, AA914427, ENSMUSG00000087556, Tbx1, Tmem41a, Gm49565, Ahsg, Gm15746, Gm46545, Gmnc, 9030404E10Rik, Hes1, ENSMUSG00000095791, Gm49757, Gm49756, ENSMUSG00000116714, Muc13, Kalrn, Gm49728, Parp14, Kpna1, ENSMUSG00000086324,
Gm23080, ENSMUSG00000096186, Cstdc5, Gm15845, Hcls1, Rabl3, Gtf2e1, Hgd, Boc, Gtpbp8, Bbx, 1700116B05Rik, Alcam, Trmt10c, Rbm11, Gm21816, Gm49704, Scaf4, Ifnar2, Gm7860, Ifngr2, ENSMUSG00000116846, Cbr1b, Zbtb21, Gm4829,
Serac1, Gtf2h5, ENSMUSG00000116868, Gm49717, Mpc1, Prr18, 4930452A19Rik, Qki, Agpat4, Mas1, Gm7177, Prdm9, Chd1, Mir99b, Zfp944, Zfp758, Zscan10, 9530082P21Rik, Prss32, Prss30, Amdhd2, Tbc1d24, Eci1, Pgp, Tbl3,
Ndufb10, Cramp1, Chtf18, Rpusd1, Mir3082, Mcrip2, ENSMUSG00000118107, Gm50274, Lemd2, Hmga1, Gm49774, Gm49839, Ppil1, Gm50068, Pim1, Tmem217, Rnf8, ENSMUSG00000098374, ENSMUSG00000117376, Cmtr1, Gm50017, Abcg1, Rsph1, U2af1, Gm50000,
Pram1, H2-K1, ENSMUSG00000092383, ENSMUSG00000083522, Fkbpl, Gm20461, Zbtb12, Ehmt2, Neu1, Gm22589, Psors1c2, Vars2, ENSMUSG00000093921, ENSMUSG00000073405, BC023719, ENSMUSG00000092317, Or2h2, ENSMUSG00000092556, B230354K17Rik, Gm17080, Ptk7, Gm20517, Bysl, Med20, Tfeb,
Mdfi, Foxp4, Zfp119a, Hdgfl2, Tnfaip8l1, Mydgf, Gm49887, Trip10, Fer, Ddx11, Gm49933, Akain1, ENSMUSG00000096988, Gm49902, Togaram2, Gm15641, Lbh, Gm26124, Heatr5b, Gpatch11, Cyp1b1, Gm49984, ENSMUSG00000117394, Cox7a2l, ENSMUSG00000117442,
ENSMUSG00000117431, Ston1, Nrxn1, ENSMUSG00000117425, Mpp7, ENSMUSG00000092097, Gm50079, Rmc1, Gm49970, Hrh4, Garem1, Zfp397, Galnt1, Tpgs2, AW554918, Sap130, Iws1, Nrep, Gm10549, Epb41l4a, Kdm3b, Sil1, Gm50149, Paip2, Gm50163,
Spata24, Gm50318, Slc35a4, Apbb3, Ndufa2, Ik, Pcdh1, ENSMUSG00000089983, Arhgap26, ENSMUSG00000088804, Sema6a, Gm50086, ENSMUSG00000086600, ENSMUSG00000092866, Lmnb1, Gm19500, Dctn4, Rbm22, Wdr7, Gm15958, Ccbe1, Pmaip1, Gnal, Spire1, Psmg2,
Cep76, 4930546C10Rik, Ccdc68, Dynap, ENSMUSG00000065922, Cxxc1, Lipg, Ctif, ENSMUSG00000118004, Gm50209, Gm41790, Gm50423, 4930445N18Rik, Kmt5b, Rps6kb2, ENSMUSG00000093346, 2010003K11Rik, Pacs1, 4930481A15Rik, Fosl1, Ccdc85b, Gm31166, Znrd2, Gm50387, Malat1,
Gm37376, Tigd3, Mir192, Mir194-2, Vegfb, Naa40, Bscl2, Lrrn4cl, Ms4a6b, Rfk, Carnmt1, Mir1192, Apba1, Fxn, Rcl1, Ermp1, Uhrf2, Gm50266, Asah2, Gm50239, ENSMUSG00000117990, ENSMUSG00000087783, Tnks2, Kif11, Gm50150,
Plce1, Pdlim1, Ccnj, Pik3ap1, Lcor, Ankrd2, Avpi1, Gm24400, Chuk, Kcnip2, 4833438C02Rik, Fbxl15, 2310034G01Rik, As3mt, Calhm2, Calhm3, Gsto1, Smndc1, ENSMUSG00000117768, Gm50100, Gm22005, Rpp38, Sephs1, Sec61a2, ENSMUSG00000085818,
Celf2, Taf3, ENSMUSG00000103570, Sfmbt2, ENSMUSG00000102196, Nebl, Gm13330, Otud1, Zmynd19, Gm53031, Nrarp, Tmem210, Bmyc, Snapc4, Gm13563, Snora17, Snhg7os, Med22, Rpl7a, Gm23969, Wdr5, Pierce1, Gm13381, Tsc1, Ddx31,
Gtf3c4, Sptan1, Slc39a1-ps, Ass1, Tor2a, Stxbp1, Angptl2, Lmx1b, Pbx3, Mrrf, Rbm18, Dennd1a, ENSMUSG00000085201, Ppp6c, Gm13470, Gm25338, Kif5c, ENSMUSG00000084938, 4930555B11Rik, Gm13551, Baz2b, Dpp4, Gm13590, Scn3a, Csrnp3,
ENSMUSG00000084794, Gm13746, ENSMUSG00000089015, Gm13670, Agps, Fkbp7, Ube2e3, Frzb, Gm13684, Ssrp1, P2rx3, Pex16, Cry2, Prdm11, Gm13802, Gm13818, ENSMUSG00000084460, Gm13869, A930006I01Rik, Cat, ENSMUSG00000082845, Cd59b, Gm10799, Depdc7, Mpped2,
Mettl15, Ccdc34, Fibin, Or4k35, Bmf, Ivd, Chp1, Exd1, Mapkbp1, Pla2g4d, Snap23, Ubr1, Tgm5, Ppip5k1, Ell3, Trpm7, Ciao1, Tmem127, Bub1, ENSMUSG00000103532, Snord110, Rnf24, ENSMUSG00000081662, Gm14070, Polr3f,
Dzank1, Crnkl1, Cfap61, ENSMUSG00000098763, Gzf1, Zfp442, Nanp, Nsfl1c, Tbc1d20, H13, Id1, Dusp15, Tspyl3, Efcab8, Cbfa2t2, Gm14215, Eif2s2, Acss2, Gss, ENSMUSG00000085010, ENSMUSG00000085317, Nfs1, Romo1, Phf20, Ndrg3,
Gm23925, Chd6, Gm45447, Serinc3, 0610039K10Rik, Slpi, Pltp, Slc35h1, Elmo2, Ddx27, ENSMUSG00000083436, Snai1, Gm14237, Tshz2, Gm14271, ENSMUSG00000081344, ENSMUSG00000082641, Cables2, Gmeb2, ENSMUSG00000084033, Pkia, Zbtb10, ENSMUSG00000104092, E2f5, Cyp7b1,
Mtfr1, Hps3, Gm38197, Sec62, ENSMUSG00000097786, Phc3, Actl6a, ENSMUSG00000098254, Gm6639, Acad9, ENSMUSG00000081705, ENSMUSG00000106441, ENSMUSG00000065381, Gm37199, Elf2, Gm5103, Supt20, Dclk1, Wwtr1, Tsc22d2, Plch1, Miso1, Gm22279, Il12a, Gm37685,
Gm5277, Gm24150, Fnip2, Glrb, ENSMUSG00000087902, Plrg1, Sh3d19, Nes, Slc25a44, Clk2, Adam15, Dcst1, Creb3l4, S100a6, Cgn, Gm22301, Arnt, Anp32e, Mtmr11, ENSMUSG00000095701, ENSMUSG00000097539, ENSMUSG00000094812, Lix1l, Pias3, Pde4dip,
Csde1, Gm27024, Magi3, ENSMUSG00000106453, Lrig2, Gm29561, ENSMUSG00000074344, Dennd2d, Dram2, Cept1, Rbm15, Ahcyl1, Gstm1, Amigo1, Sypl2, ENSMUSG00000105961, Gm22942, Gpsm2, Fndc7, ENSMUSG00000105509, Dbt, Slc72a1, Plppr4, Tifa, Enpep,
Col25a1, Ostc, Gm23196, ENSMUSG00000097031, Cisd2, Gm42822, Ddit4l, H2az1, ENSMUSG00000105676, Dnajb14, Adh5, Rap1gds1, Odf2l, ENSMUSG00000105619, Znhit6, ENSMUSG00000105797, Ifi44l, ENSMUSG00000099114, Acadm, AI606473, Lhx8, Depdc1a, Vmn1r2, Chchd7, Sdr16c6,
Triqk, Usp45, Mms22l, Manea, Epha7, ENSMUSG00000087049, ENSMUSG00000088338, Ifnk, Spink4, Gm25637, Ccl27a, Atp8b5, Tesk1, ENSMUSG00000043770, Glipr2, Ccin, ENSMUSG00000094842, Grhpr, 1700055D18Rik, Fbxo10, Frmpd1os, Col15a1, Pgap4, Slc44a1, Tmem38b,
ENSMUSG00000092753, Dnajc25, ENSMUSG00000092345, Col27a1, Gm11216, Dmac1, Gm11266, ENSMUSG00000086293, Cntln, Plin2, Focad, Hacd4, Gm49891, Gm12610, Hook1, 9530080O11Rik, ENSMUSG00000085710, 0610025J13Rik, ENSMUSG00000094456, Alg6, Cachd1, Jak1, Dynlt5, Prkaa2, ENSMUSG00000089065,
Lrrc42, Ift25, Zfyve9, Eps15, Spata6, Faah, Lurap1, ENSMUSG00000028698, ENSMUSG00000094405, ENSMUSG00000096280, Gm12844, Kdm4a, 2610528J11Rik, Or10ak14, Or10ak9, Gm12862, P3h1, Gm12926, Ndufs5, Gnl2, Meaf6, Gm12932, Thrap3, Clspn, Sfpq,
Zscan20, Phc2, Zbtb8b, Kpna6, Gm12967, ENSMUSG00000099322, Ptp4a2, ENSMUSG00000073753, Gm12992, Gmeb1, Rab42, Ppp1r8, Wasf2, Stmn1, ENSMUSG00000092812, Mtfr1l, Ldlrap1, Maco1, Ncmap, Zbtb40, Pink1, ENSMUSG00000098364, Pla2g2c, Ubxn10, Akr7a5,
Slc66a1, Mrto4, Emc1, Gm13021, Gm13032, Padi2, Mfap2, Casp9, Gm13059, Cfap107, Gm52990, Ubiad1, Angptl7, Ube4b, ENSMUSG00000070572, Pik3cd, Gm13065, Klhl21, Gm9768, Espn, Rpl22, Tmem240, 1500002C15Rik, 9430015G10Rik, Pclo,
Gm9758, Gm21083, Speer4cos, Gm42453, Gnai1, Phtf2, Tmem60, A630072M18Rik, Ptpn12, ENSMUSG00000106269, ENSMUSG00000095205, Wdr86, ENSMUSG00000105375, Rbm33, Il6, Slc35f6, Mir5625, ENSMUSG00000107201, Preb, Cad, Gpn1, ENSMUSG00000107142, ENSMUSG00000088514, Fosl2, ENSMUSG00000107220,
Letm1, Gm25918, Fam193a, Mir3097, Lrpap1, Ablim2, Man2b2, Wfs1, Otop1, Gm43020, Gm43022, Gm42555, Clrn2, Ppargc1a, Smim20, Gm42481, Gm42486, Tbc1d1, Mir574, Tmem156, Apbb2, Gm43027, Atp10d, Gm43417, Gm6116,
Aasdh, Rest, Polr2b, Noa1, Gm34728, Adgrl3, Tmprss11a, Csn1s1, Csn3, Rufy3, Slc4a4, G3bp2, Cfap299, Hnrnpdl, Enoph1, Gm15777, ENSMUSG00000097877, Gbp9, Gbp8, Gbp4, Gbp11, ENSMUSG00000106438, Lrrc8b, Lrrc8d, Zfp644,
Gm28039, Tgfbr3, Glmn, Rpap2, Gm43592, Rps19-ps8, Gm43365, Gm35315, Gm26953, ENSMUSG00000098395, ENSMUSG00000099235, Srrd, Hps4, ENSMUSG00000104576, Gm42797, Svop, Ung, Ankrd13a, 4930515G01Rik, Oasl2, Coq5, ENSMUSG00000094377, ENSMUSG00000096243, ENSMUSG00000086047, Rfc5,
ENSMUSG00000086075, Gm43788, Gm43274, Gm42917, Tmem116, Erp29, Myl2, Tctn1, Setd1b, AI480526, Cfap251, Diablo, Ogfod2, ENSMUSG00000085433, Gm37415, Sbno1, ENSMUSG00000099144, Aacs, Nipsnap2, Vkorc1l1, Gm15921, Gm42440, Gm42989, Tbl2, Gm42731,
Ssc4d, Orai2, Gm38082, Slc12a9, Ephb4, ENSMUSG00000090873, Gjc3, Cnpy4, Taf6, Mblac1, Gal3st4, A430033K04Rik, Cox19, Gper1, Uncx, Eif3b, Chst12, Gna12, ENSMUSG00000097559, Actb, Ocm, Lmtk2, Baiap2l1, Dmrt1i, Arpc1a,
Ptcd1, Cpsf4, Gm25091, Lnx2, 2210417A02Rik, Gm43150, ENSMUSG00000106674, Fry, N4bp2l2, Gm42642, Gm26696, Sem1, Gpr85, Cav1, ENSMUSG00000085264, Cftr, Fam3c, Gm5989, Ndufa5, Asb15, Garin1b, Strip2, Rncr4, ENSMUSG00000087846, Cep41,
Copg2, ENSMUSG00000085321, Tsga13, Gm13844, Lrguk, Slc35b4, Akr1b1, Dennd11, Trbv13-3, Tas2r144, Zfp398, Aoc1, Ccdc126, Fam221a, 5730596B20Rik, ENSMUSG00000102373, Tril, Gm16499, Wipf3, ENSMUSG00000108081, Gm44073, Itprid1, Vmn1r24, Abcg2, Gm19165,
ENSMUSG00000108098, Hpgds, E230016M11Rik, Gm23346, Chmp3, ENSMUSG00000107406, Kdm3a, Gm20536, Lbx2, ENSMUSG00000079511, Ccdc142, Wbp1, Bola3, Mir6374, Sfxn5, Rab11fip5, Nat8f7, Pcyox1, Tia1, Asprv1, Aak1, 2610306M01Rik, Nfu1, Hmces, Gm26636,
Kbtbd12, Abtb1, Tpra1, Gm44178, Chchd6, ENSMUSG00000099662, Tmem43, Chchd4, Kbtbd8, ENSMUSG00000085413, Frmd4b, ENSMUSG00000088699, Gm23234, Lmcd1, Gm23244, Gm22591, Setd5, Gm43935, Il17re, Il17rc, Creld1, Brk1, Gm43963, Ghrl, Gm44033,
Atp2b2, Raf1, ENSMUSG00000107994, Gm16199, Ccdc77, Hdhd5, Gm43916, Gm15856, Phc1, Clec4a4, C1rb, Lpcat3, Mir141, Gm29008, Lrrc23, Spsb2, Tigar, Tspan9, ENSMUSG00000056771, A2ml1, Klrb1b, Gm44511, Tmem52b, ENSMUSG00000097675, Gm44251,
Mir680-1, Styk1, 4933406J09Rik, Crebl2, Gm19434, Emp1, ENSMUSG00000107839, ENSMUSG00000087852, Rassf8, ENSMUSG00000085658, Bhlhe41, Prkcg, Leng9, Gm15873, Tmem238, Zfp667, Zfp551, Zfp446, Trim28, Bicra, Zfp541, Kptn, Dhx34, Six5, Rtn2,
Polr1g, Apoc4, Ceacam19, Kcnn4, Plaur, Zfp428, Pinlyp, Xrcc1, Rabac1, Erf, Sertad3, Pld3, 2310022A10Rik, Zfp974, Zfp850, Gm44709, Zfp36, Gm44710, Sirt2, Nfkbib, Hnrnpl, Gm44702, Fam98c, ENSMUSG00000099098, 2200002D01Rik,
Zfp383, Zfp568, Zfp146, Gm5113, Tbcb, Polr2i, Clip3, ENSMUSG00000109049, Mir9769, Gapdhs, Gramd1a, Garre1, Kctd15, Cebpg, ENSMUSG00000108333, Rhpn2, Ankrd27, Rgs9bp, Vsig10l, Myh14, Ptov1, ENSMUSG00000109111, Kash5, Ntf5, Tmem143,
Syngr4, Saa1, Saa2, Mrgpra9, ENSMUSG00000109170, Zdhhc13, E2f8, Gm2788, ENSMUSG00000094218, Tjp1, Tm2d3, Gm45101, Gm44668, Arrdc4, Gm44725, Chd2, Slco3a1, ENSMUSG00000089522, Mir9-3hg, Gm45206, Prc1, Furin, Gm44851, Crtc3, Gm45718,
Homer2, Adamtsl3, Gm44919, A530021J07Rik, Gm39043, Gm44704, Gm45221, Ccdc89, Tmem126b, Tenm4, Pak1, Uvrag, Gm45185, Dgat2, ENSMUSG00000109559, Neu3, Gm45344, Gm45548, ENSMUSG00000073985, Lamtor1, Tomt, Numa1, Trim12a, Gm15133, ENSMUSG00000052749,
Dnhd1, Ctr9, ENSMUSG00000106046, Btbd10, A730082K24Rik, Rps15a, Arl6ip1, Gm25683, Coq7, Gm25217, Otoa, Ubfd1, Ears2, ENSMUSG00000108551, Il4ra, Sbk1, Rabep2, Mapk3, Kctd13, Maz, Gm18561, Stx4a, Gm21974, Vkorc1, Fus,
Plekha1, ENSMUSG00000086108, Zranb1, Gm45671, Ptdss2, Mir210, Slc25a22, Cd151, Gm16982, Muc2, Krtap5-22, Shank2, ENSMUSG00000108977, Ccnd1, Pex11g, Ctxn1, ENSMUSG00000087876, Shcbp1, Gm44784, Mcph1, 2610005L07Rik, Gm15816, ENSMUSG00000109680, Got1l1, Gm38414,
Vps37a, Cnot7, Gm45542, Lrp2bp, Cenpu, ENSMUSG00000110264, Wwc2, ENSMUSG00000110289, Gm45356, Galntl6, Mfap3l, ENSMUSG00000109930, Hpf1, ENSMUSG00000045746, Csgalnact1, Gm25661, ENSMUSG00000111594, Pbx4, Cilp2, Upf1, Crtc1, Klhl26, Isyna1, Pgpep1, ENSMUSG00000080058,
Ifi30, ENSMUSG00000110575, Ushbp1, Ano8, Bst2, Zfp882, Sin3b, Gm45791, Large1, Tom1, Gm45822, Hmox1, Ednra, Smad1, Otud4, Anapc10, Abce1, Gypa, Smarca5, Gipc1, Mir1668, Adgrl1, Gm45608, Rad23a, Tnpo2,
Vps35, Zfp423, Rpgrip1l, Fto, Irx3, ENSMUSG00000046413, ENSMUSG00000099812, Lpcat2, Gm30606, Usb1, Cnot1, 4930513N10Rik, Tk2, Cklf, Nae1, Ca7, Phaf1, Zdhhc1, Enkd1, 4933405L10Rik, Nqo1, Ist1, Phlpp2, Gm17344, Mtss2,
Mlkl, ENSMUSG00000110455, Adamts18, ENSMUSG00000080549, Foxc2, Zfpm1, Cbfa2t3, Acsf3, Gm39271, Gm45894, Spg7, Spire2, Mc1r, 2310022B05Rik, ENSMUSG00000090118, Sipa1l2, Map3k21, Gm32856, Mir101c, Kbtbd3, Aasdhppt, Msantd4, Casp1, Gm20416, Arhgap42,
Ccdc82, Hephl1, Gm7769, Smarca4, Spc24, Kank2, Rp9, Acad8, Thyn1, Opcml, Ntm, ENSMUSG00000096018, St3gal4, 4930581F22Rik, Rpusd4, Sir2l1, Pate10, Pate11, Ei24, ENSMUSG00000111726, ENSMUSG00000111167, Usp2, C1qtnf5, Mcam, ENSMUSG00000097617,
Cenatac, Upk2, Gm22540, Gm47205, Gm48562, Arcn1, Mpzl3, Gm48840, Fxyd2, Gm49338, Mir7087, Rexo2, Zw10, ENSMUSG00000105991, Ncam1, Gm39336, Bco2, Dixdc1, Cryab, Hspb2, Layn, Pou2af2, Fdx1, Rdx, Cul5,
Gm16124, Gm48292, Dnaja4, Isl2, Gm17226, Ptpn9, Fam219b, ENSMUSG00000097445, Gm15507, Glce, Mir5133, Gm48193, ENSMUSG00000094201, Gm36033, Dis3l, Hacd3, Gm17749, Vps13c, Wdr72, Mapk6, 4933433G15Rik, Hmgcll1, Gm26903, Gm47818, Fbxo9,
ENSMUSG00000065037, Mto1, Gm17324, Slc17a5, Sh3bgrl2, Gm36927, ENSMUSG00000103715, Ube3d, Tbx18, Syncrip, ENSMUSG00000081520, Gm37477, Plscr1, Gm25417, ENSMUSG00000101357, Xrn1, ENSMUSG00000097777, Tfdp2, Slc25a36, Gm16004, Slc35g2, Ackr4, Wdr82, Acy1, Gm17041,
Naa80, Gm23034, Slc26a6, Gm42638, Setd2, Prss43, Lrrfip2, Gm4668, 4933432G23Rik, Gm33460, Mir26a-1, Scn5a, Wdr48, Gm2449, Gm17157, ENSMUSG00000092042, Higd1a, ENSMUSG00000111079, Gm47136, Zkscan7, Gm47171, Ccr1l1, Gm47185, Prickle3, Rbm3,
Rbm3os, Xk, Med14, Gm14634, Usp9x, Ddx3x, Rbm10, Araf, Gm14560, Lonrf3, Nkrf, Upf3b, Gm9, Rhox1, C1galt1c1, Bcorl1, Aifm1, Firre, Phf6, ENSMUSG00000087365, Arhgef6, Zfp275, Pnma6e, Ccnq-ps1, Flna,
Rpl10, Mir7091, Dkc1, Mpp1, Prrg1, Klhl15, Zc4h2, Eda2r, Igbp1, Med12, Taf1, Rtl5, Gm14841, ENSMUSG00000098262, ENSMUSG00000098825, ENSMUSG00000099287, Rlim, Mir672, Uprt, Cox7b, ENSMUSG00000081081, Sh3bgrl, Trmt2b, Armcx1, ENSMUSG00000083053,
Cldn2, Prps1, Gucy2f, Nxt2, Amot, Htr2c, Il13ra2, Kctd12b, Acot9, Map3k15, ENSMUSG00000083516, Phka2, Rbbp7, Ace2, Piga, Gm1720, Gm15261

Transcription factor: Elf5 (E74-like factor 5)
